# MG(22:0/0:0/0:0)

Organism: Homo sapiens
Source: Harmonizome dataset HMDB Metabolites of Enzymes
Set type: metabolite
Association: protein-metabolite associations by manual literature curation
Measurement: association by literature curation

Genes (8):
- MGLL (monoglyceride lipase)
- ACP6 (acid phosphatase 6, lysophosphatidic)
- AGK (acylglycerol kinase)
- MOGAT3 (monoacylglycerol O-acyltransferase 3)
- MOGAT1 (monoacylglycerol O-acyltransferase 1)
- ENPP6 (ectonucleotide pyrophosphatase/phosphodiesterase 6)
- MOGAT2 (monoacylglycerol O-acyltransferase 2)
- LIPE (lipase E, hormone sensitive type)

Link: http://www.hmdb.ca/metabolites/HMDB11581
